Familial benign pemphigus
Homo sapiens, DisGeNET, all sources

UMLS: C0085106
Class: Disease or Syndrome

Score 0.3 or more (1):
ATP2C1

Score 0.1 to 0.3 (1):
SLURP1

Score below 0.1, mostly text-mined (34):
ATP2A2, NOTCH1, PXDNL, ACTB, PARP1, ADRA1A, AGT, CASP3, COL11A2, DNAH8, DSP, ERBB2, GABPA, HLA-B, CXCL8, IRF6, IVL, LRP1, MFAP4, NFE2L2, PMAIP1, PPARA, RPE65, SLC8A1, SP1,
TPO, UVRAG, YY1, TP63, CKAP4, GDE1, ORAI1, MIR19B1, MIR25
